safinamide
Rattus norvegicus, DrugCentral

Targets (5):
- Maob (monoamine oxidase B): pIC50 7.59; enzyme
- Scn1a (sodium voltage-gated channel alpha subunit 1): pIC50 5.09; ion channel
- Scn2a (sodium voltage-gated channel alpha subunit 2): pIC50 5.09; ion channel
- Scn3a (sodium voltage-gated channel alpha subunit 3): pIC50 5.09; ion channel
- Sigmar1 (sigma non-opioid intracellular receptor 1): pIC50 7.71; membrane receptor
